# locomotion involved in locomotory behavior

Organism: Gallus gallus
Source: Gene Ontology annotations
Aspect: biological process
Evidence codes: ISO sequence orthology

Self-propelled movement of a cell or organism from one location to another in a behavioral context; the aspect of locomotory behavior having to do with movement.

Genes annotated directly (1):
- FZD4 (frizzled class receptor 4): involved in, ISO PMID:11044615

Identifier: GO:0031987
Synonyms: locomotion during locomotory behaviour
Parent terms: is a locomotion; part of locomotory behavior
